# preoptic area

Organism: Mus musculus
Source: Alliance of Genome Resources curated wild-type expression
Aspect: anatomical structure

Genes expressed here (99):
- Ascl1 (achaete-scute family bHLH transcription factor 1): (TS20, RNA in situ) PMID:8948587; (TS20, RNA in situ) PMID:20058311
- Fzd3 (frizzled class receptor 3): (TS20, RNA in situ) PMID:17582687
- Dmrta2 (doublesex and mab-3 related transcription factor like family A2): (TS26, RNA in situ) PMID:41630050
- Etv1 (ets variant 1): (TS21, RNA in situ) PMID:17804629
- Eno2 (enolase 2, gamma neuronal): (TS26, RNA in situ) PMID:7771642
- Npy2r (neuropeptide Y receptor Y2): (TS28, RNA in situ) PMID:35065713
- Vax2 (ventral anterior homeobox 2): (TS20, RNA in situ) PMID:10485894
- Cbln1 (cerebellin 1 precursor protein): (TS28, RNA in situ) PMID:16930405
- Nr2f1 (nuclear receptor subfamily 2, group F, member 1): (TS20, RNA in situ) PMID:35175194; (TS21, RNA in situ) PMID:17804629
- Efna5 (ephrin A5): (TS24, immunohistochemistry) PMID:20738842; (TS20, immunohistochemistry) PMID:20738842; 1 more
- Nr2f2 (nuclear receptor subfamily 2, group F, member 2): (TS21, immunohistochemistry) PMID:22791192; (TS20, RNA in situ) PMID:35175194
- Pax6 (paired box 6): (TS20, immunohistochemistry) PMID:32154873; (TS20, RNA in situ) PMID:35377797
- Mirlet7d (microRNA let7d): (TS27, RNA in situ) PMID:31653921; (TS21, RNA in situ) PMID:31653921; 1 more
- Fzd8 (frizzled class receptor 8): (TS20, RNA in situ) PMID:17582687
- Sfta3 (surfactant associated 3): (TS20, knock-in reporter) PMID:28546511
- Dclk2 (doublecortin-like kinase 2): (TS22, RNA in situ) PMID:18075264
- Ebf2 (early B cell factor 2): (TS20, RNA in situ) PMID:9211912
- Cdh8 (cadherin 8): (TS22, RNA in situ) PMID:29551912
- Cd24a (CD24a antigen): (TS28, RNA in situ) PMID:35065713
- Rtn1 (reticulon 1): (TS20, RNA in situ) PMID:12036513; (TS20, immunohistochemistry) PMID:12036513; 2 more
- Dmrt2 (doublesex and mab-3 related transcription factor 2): (TS20, RNA in situ) PMID:41630050; (TS28, RNA in situ) PMID:41630050; 2 more
- Pcdh9 (protocadherin 9): (TS22, RNA in situ) PMID:29551912
- Rbfox1 (RNA binding protein, fox-1 homolog (C. elegans) 1): (TS20, RNA in situ) PMID:21346316
- Slc4a3 (solute carrier family 4 (anion exchanger), member 3): (TS28, immunohistochemistry) PMID:26110920
- Nes (nestin): (TS23, immunohistochemistry) PMID:10512982
- Piezo1 (piezo-type mechanosensitive ion channel component 1): (TS20, RNA in situ) PMID:38411929
- Ephb3 (Eph receptor B3): (TS20, RNA in situ) PMID:31351040
- Sox1 (SRY (sex determining region Y)-box 1): (TS20, immunohistochemistry) PMID:22101279
- Fgf15 (fibroblast growth factor 15): (TS21, RNA in situ) PMID:12915315; (TS23, RNA in situ) PMID:12915315; 1 more
- Dbx1 (developing brain homeobox 1): (TS20, RNA in situ) PMID:12036513; (TS20, RNA in situ) PMID:35377797; 1 more
- Lhx6 (LIM homeobox protein 6): (TS22, RNA in situ) PMID:10393337; (TS22, RNA in situ) PMID:21435555; 3 more
- Nrp2 (neuropilin 2): (TS24, immunohistochemistry) PMID:17259176; (TS26, immunohistochemistry) PMID:17259176
- Rgmb (repulsive guidance molecule family member B): (TS22, RNA in situ) PMID:15053976
- Dlx2 (distal-less homeobox 2): (TS21, RNA in situ) PMID:17804629; (TS21, immunohistochemistry) PMID:17259176; 4 more
- Helt (helt bHLH transcription factor): (TS20, RNA in situ) PMID:15071116
- Rasgrp1 (RAS guanyl releasing protein 1): (TS22, RNA in situ) PMID:34321999
- Nell2 (NEL-like 2): (TS22, RNA in situ) PMID:30881290
- Pcna (proliferating cell nuclear antigen): (TS20, immunohistochemistry) PMID:22101279
- Foxi2 (forkhead box I2): (TS24, RNA in situ) PMID:16289364; (TS22, RNA in situ) PMID:16289364
- Prokr2 (prokineticin receptor 2): (TS28, RNA in situ) PMID:17959774
- Slit2 (slit guidance ligand 2): (TS22, knock-in reporter) PMID:22912413; (TS21, RNA in situ) PMID:21435555
- Gabbr1 (gamma-aminobutyric acid type B receptor subunit 1): (TS25, immunohistochemistry) PMID:15939083
- Oxt (oxytocin): (TS28, immunohistochemistry) PMID:33990685; (TS27, immunohistochemistry) PMID:33990685
- Esr2 (estrogen receptor 2 (beta)): (TS27, RT-PCR) PMID:9772337; (TS28, RT-PCR) PMID:9772337; 4 more
- Rcan2 (regulator of calcineurin 2): (TS22, immunohistochemistry) PMID:21862448
- Sox3 (SRY (sex determining region Y)-box 3): (TS20, immunohistochemistry) PMID:22101279
- Naa25 (N(alpha)-acetyltransferase 25, NatB auxiliary subunit): (TS26, immunohistochemistry) PMID:22101279; (TS22, immunohistochemistry) PMID:22101279
- Trio (triple functional domain (PTPRF interacting)): (TS20, RNA in situ) PMID:30177526
- Id4 (inhibitor of DNA binding 4): (TS20, RNA in situ) PMID:7547505; (TS22, RNA in situ) PMID:7547505
- Fzd2 (frizzled class receptor 2): (TS20, RNA in situ) PMID:17582687
- Htr1f (5-hydroxytryptamine (serotonin) receptor 1F): (TS24, RNA in situ) PMID:16824687
- Gnrh1 (gonadotropin releasing hormone 1): (TS28, immunohistochemistry) PMID:17959774; (TS28, immunohistochemistry) PMID:16537498; 11 more
- Dlx6os1 (distal-less homeobox 6, opposite strand 1): (TS22, RNA in situ) PMID:15376329
- Oprk1 (opioid receptor, kappa 1): (TS25, RNA in situ) PMID:9502813
- Ube2i (ubiquitin-conjugating enzyme E2I): (TS20, RNA in situ) PMID:11025202
- Celsr2 (cadherin, EGF LAG seven-pass G-type receptor 2): (TS22, RNA in situ) PMID:29551912
- Cbln4 (cerebellin 4 precursor protein): (TS28, RNA in situ) PMID:16930405
- Foxp1 (forkhead box P1): (TS25, RNA in situ) PMID:12711548; (TS23, RNA in situ) PMID:12711548
- Rgma (repulsive guidance molecule family member A): (TS22, RNA in situ) PMID:15053976
- Nkx6-2 (NK6 homeobox 2): (TS21, RNA in situ) PMID:17804629; (TS20, RNA in situ) PMID:35377797
- Ezr (ezrin): (TS28, RNA in situ) PMID:35065713; (TS26, RNA in situ) PMID:15465499
- Cbln2 (cerebellin 2 precursor protein): (TS28, RNA in situ) PMID:16930405
- Otp (orthopedia homeobox): (TS25, RNA in situ) PMID:7913821; (TS20, RNA in situ) PMID:7913821
- Dlx5 (distal-less homeobox 5): (TS23, RNA in situ) PMID:12948657
- Reln (reelin): (TS27, RNA in situ) PMID:9182958; (TS22, RNA in situ) PMID:9182958; 2 more
- Fzd7 (frizzled class receptor 7): (TS20, RNA in situ) PMID:17582687
- Avp (arginine vasopressin): (TS28, immunohistochemistry) PMID:33990685; (TS27, immunohistochemistry) PMID:33990685
- Kiss1r (KISS1 receptor): (TS28, RNA in situ) PMID:18948403
- Lhx2 (LIM homeobox protein 2): (TS21, RNA in situ) PMID:17804629
- Zic3 (zinc finger protein of the cerebellum 3): (TS20, RNA in situ) PMID:31351040
- Shh (sonic hedgehog signaling molecule): (TS22, RNA in situ) PMID:21435555; (TS21, RNA in situ) PMID:21435555; 1 more
- Ndn (necdin, MAGE family member): (TS20, immunohistochemistry) PMID:24039599; (TS27, immunohistochemistry) PMID:20220004; 1 more
- Dach1 (dachshund family transcription factor 1): (TS20, RNA in situ) PMID:11025202
- Mpl (Mpl proto-oncogene, thrombopoietin receptor): (TS26, immunohistochemistry) PMID:20667107; (TS28, immunohistochemistry) PMID:20667107; 1 more
- Dlx1 (distal-less homeobox 1): (TS21, immunohistochemistry) PMID:17259176; (TS24, immunohistochemistry) PMID:17259176; 2 more
- Zic4 (zinc finger protein of the cerebellum 4): (TS20, RNA in situ) PMID:31351040
- Nos1 (nitric oxide synthase 1, neuronal): (TS20, immunohistochemistry) PMID:28974418
- Otx2 (orthodenticle homeobox 2): (TS26, RNA in situ) PMID:15759271
- Zbtb16 (zinc finger and BTB domain containing 16): (TS20, RNA in situ) PMID:7623123
- Kcnt2 (potassium channel, subfamily T, member 2): (TS22, immunohistochemistry) PMID:21862448
- Fzd1 (frizzled class receptor 1): (TS20, RNA in situ) PMID:17582687
- Nkx2-1 (NK2 homeobox 1): (TS21, RNA in situ) PMID:21435555; (TS21, RNA in situ) PMID:17804629; 4 more
- Ddc (dopa decarboxylase): (TS28, RT-PCR) PMID:34239874
- Dmrtb1 (DMRT-like family B with proline-rich C-terminal, 1): (TS20, RNA in situ) PMID:41630050
- Sema4f (sema domain, immunoglobulin domain (Ig), TM domain, and short cytoplasmic domain): (TS22, RNA in situ) PMID:21945643
- Ccdc184 (coiled-coil domain containing 184): (TS22, RNA in situ) PMID:29551912
- Ube3b (ubiquitin protein ligase E3B): (TS24, RNA in situ) PMID:23200864
- Kiss1 (KiSS-1 metastasis-suppressor): (TS28, RNA in situ) PMID:24130552
- Naa20 (N(alpha)-acetyltransferase 20, NatB catalytic subunit): (TS26, immunohistochemistry) PMID:22101279; (TS20, immunohistochemistry) PMID:22101279; 1 more
- Barhl2 (BarH like homeobox 2): (TS27, RNA in situ) PMID:14998930; (TS22, RNA in situ) PMID:14998930
- Isl1 (ISL1 transcription factor, LIM/homeodomain): (TS21, immunohistochemistry) PMID:21435555
- Fzd5 (frizzled class receptor 5): (TS20, RNA in situ) PMID:17582687
- Nkx2-2 (NK2 homeobox 2): (TS21, RNA in situ) PMID:17804629
- Pappa (pregnancy-associated plasma protein A): (TS28, RNA in situ) PMID:35065713
- Pdgfra (platelet derived growth factor receptor, alpha polypeptide): (TS20, RNA in situ) PMID:38411929
- Esr1 (estrogen receptor 1 (alpha)): (TS28, RNA in situ) PMID:35065713; (TS23, immunohistochemistry) PMID:10512982; 2 more
- Crim1 (cysteine rich transmembrane BMP regulator 1): (TS28, RNA in situ) PMID:35065713
- Sv2b (synaptic vesicle glycoprotein 2b): (TS22, immunohistochemistry) PMID:21862448
- Slc12a2 (solute carrier family 12, member 2): (TS28, immunohistochemistry) PMID:26110920

Further genes annotated to more specific terms (30):
Ahi1 Npc1 Peg3 Tafa1 Kcnip1 Cygb Lsamp Msi1 Trerf1 Epha5 Pax2 Gzmk Fstl1 Npy1r Rxfp3 Htr1d Slc29a4 Myoc Msi2 Tub Adam11 Manf Bst1 Kcnip4 Htr1a
Cited1 Flt3 Tmeff1 Bsg Htr1b

Identifier: EMAPA:36655
Parent terms: part of hypothalamus
Child terms with annotated genes: lateral preoptic area (10); medial preoptic area (32)
